TG(20:4(5Z,8Z,11Z,14Z)/20:5(5Z,8Z,11Z,14Z,17Z)/22:4(7Z,10Z,13Z,16Z))
Homo sapiens, Harmonizome dataset HMDB Metabolites of Enzymes

Link: http://www.hmdb.ca/metabolites/HMDB54300
Set type: metabolite
Association: protein-metabolite associations by manual literature curation
Measurement: association by literature curation

Genes (34):
SLC27A1, APOA4, P4HB, MOGAT1, LIPF, CETP, PNLIPRP2, MTTP, PNLIPRP1, APOA1, LIPC, MOGAT3, PNPLA3, PLB1, CEL, PNPLA4, CD36, CPT1B, LIPE, LPL, LIPG, CES1, CPT2, LIPA, APOB,
DGAT2, MGLL, APOA5, DGAT1, MOGAT2, APOE, CPT1A, APOC3, PNLIP
